autosomal dominant dystrophic epidermolysis bullosa
Xenopus tropicalis, Alliance of Genome Resources disease annotations

An epidermolysis bullosa dystrophica that is characterized by recurrent blistering at the level of the lamina densa secondary to minor trauma, limited to the nails, hands, feet, knees, and elbows, and has material basis in autosomal dominant inheritance of mutation in the COL7A1 gene, which encodes a protein that assists assembly of type VII collagen.

Identifier: DOID:0080224
Synonyms: albopapuloid dominant dystrophic EB; Cockayne Touraine disease; DDEB; EBDCT; epidermolysis bullosa, Cockayne Touraine type; epidermolysis bullosa dystrophica, AD
Parent terms: is a autosomal dominant disease; is a epidermolysis bullosa dystrophica
Child terms with annotated genes: epidermolysis bullosa with congenital localized absence of skin and deformity of nails (1)
Evidence codes: IEA electronic annotation

Associated genes (1):
- col7a1 (collagen type VII alpha 1 chain): implicated via orthology, IEA based on COL7A1 (Hsa), Col7a1 (Mmu)
